Organism: Homo sapiens
Source: Rat Genome Database disease ontology annotations
Evidence codes: IAGP association of genotype and phenotype

Genes annotated directly (1):
- HOMER3 (homer scaffold protein 3): IAGP from ClinVar

Disease: Keratoconus 5
Identifier: DOID:9003542
Synonyms: KTCN5
Parent terms: is a keratoconus
